Organism: Homo sapiens
Source: Harmonizome dataset GeneRIF Biological Term Annotations
Set type: biological term
Association: gene-biological term associations from literature-supported statements describing functions of genes
Measurement: association by literature curation

Genes (24):
APOM, CASP3, CNR1, FABP1, FFAR1, GRB2, HIF1A, IL1B, IL6, MAPK9, MTOR, MTTP, NR1H3, PLA2G4A, PNPLA3, PNPLA6, PPARD, PPARG, PRMT3, SREBF1, STAT5A, TNF, UCHL1, VEGFA

Gene list: palmitic
